GO0021527 spinal cord association neuron differentiation
Rattus norvegicus, miEAA, miRWalk GO mature

microRNAs (2):
- rno-miR-1-3p
- rno-miR-206-3p
